Organism: Mus musculus
Source: Gene Ontology annotations
Aspect: biological process
Evidence codes: IBA biological aspect of ancestor; ISO sequence orthology

Genes annotated directly (1):
- Tinf2 (Terf1 (TRF1)-interacting nuclear factor 2): involved in, IBA; ISO

Further genes annotated to more specific terms (49):
- Cct5 (chaperonin containing TCP1 subunit 5)
- Cct7 (chaperonin containing TCP1 subunit 7)
- Pot1b (protection of telomeres 1B)
- Pot1a (protection of telomeres 1A)
- Cct3 (chaperonin containing TCP1 subunit 3)
- Acd (adrenocortical dysplasia)
- Gnl3l (guanine nucleotide binding protein nucleolar 3 like)
- Hnrnpa2b1 (heterogeneous nuclear ribonucleoprotein A2/B1)
- Ten1 (TEN1 telomerase capping complex subunit)
- Dkc1 (dyskeratosis congenita 1, dyskerin)
- Slx4 (SLX4 structure-specific endonuclease subunit)
- Terf1 (telomeric repeat binding factor 1)
- Cct2 (chaperonin containing TCP1 subunit 2)
- Tnks (tankyrase, TRF1-interacting ankyrin-related ADP-ribose polymerase)
- Dhx36 (DEAH-box helicase 36)
- Ercc4 (excision repair cross-complementing rodent repair deficiency, complementation group 4)
- Terc (telomerase RNA component)
- Parn (poly(A)-specific ribonuclease (deadenylation nuclease))
- Ptges3 (prostaglandin E synthase 3)
- Atr (ataxia telangiectasia and Rad3 related)
- Cct6a (chaperonin containing TCP1 subunit 6A)
- Exosc10 (exosome component 10)
- Mcrs1 (microspherule protein 1)
- Hnrnpu (heterogeneous nuclear ribonucleoprotein U)
- Atm (ataxia telangiectasia mutated)
- Hnrnpa1 (heterogeneous nuclear ribonucleoprotein A1)
- Tcp1 (t-complex protein 1)
- Tnks2 (tankyrase, TRF1-interacting ankyrin-related ADP-ribose polymerase 2)
- Pml (promyelocytic leukemia)
- Stn1 (STN1, CST complex subunit)
- Dcp2 (decapping mRNA 2)
- Hnrnpd (heterogeneous nuclear ribonucleoprotein D)
- Pif1 (PIF1 5'-to-3' DNA helicase)
- Wrap53 (WD repeat containing, antisense to Trp53)
- Ctc1
- Wnt3a (WNT family member 3A)
- Tent4b (terminal nucleotidyltransferase 4B)
- Parp1 (poly (ADP-ribose) polymerase family, member 1)
- Rtel1 (regulator of telomere elongation helicase 1)
- Cct4 (chaperonin containing TCP1 subunit 4)
- Pinx1 (PIN2/TERF1 interacting, telomerase inhibitor 1)
- Cct8 (chaperonin containing TCP1 subunit 8)
- Naf1 (nuclear assembly factor 1 ribonucleoprotein)
- Trp53 (transformation related protein 53)
- Terf2 (telomeric repeat binding factor 2)
- Ctnnb1 (catenin beta 1)
- Fbxo4 (F-box protein 4)
- Nat10 (N-acetyltransferase 10)
- Gch1 (GTP cyclohydrolase 1)

GO term: regulation of telomere maintenance via telomere lengthening
Any process that modulates the frequency, rate or extent of telomere maintenance via telomere lengthening.
Identifier: GO:1904356
Parent terms: is a regulation of telomere maintenance
Regulates: regulates telomere maintenance via telomere lengthening
Child terms with annotated genes: regulation of telomere maintenance via telomerase (42); negative regulation of telomere maintenance via telomere lengthening (26); positive regulation of telomere maintenance via telomere lengthening (28)
